# ZNF189 (zinc finger protein 189)

Organism: Homo sapiens
Source: ChEA3, Enrichr query co-occurrence library
Content: the 300 genes that most often appear with the factor in gene lists submitted for enrichment analysis

Co-occurring genes (298):
NCOA3, EGR1, TXNIP, BHLHE40, FOS, BCL6, SGK1, JUN, PCDHB16, BTG2, ARID5B, DDIT4, FKBP5, PTGS2, KLF10, HOOK2, DUSP12, TIPARP, RASD1, CXCL10, SERPINB8, CREM, PDPK1, COLEC11, IER3,
ALCAM, MYCBP2, PIK3R1, ARRDC4, CTDSP2, PXDN, IRS2, POLR1B, ATOSA, TMT1A, NFKBIA, ATF3, EPHX1, CEBPB, GADD45B, NR4A2, CDKN1A, CADPS2, MELTF, KLHL24, PELI1, CEBPD, BAZ2B, PDK4, TSC22D1,
MLF2, NFIL3, SESN1, DUSP6, RGS2, FEM1C, CITED2, EFNA2, DOCK10, POLR1G, WSB1, ZNF91, TSC22D3, RETREG1, LRIG1, OTULINL, TOB1, LCOR, ATP8A1, MTUS1, PPM1K, TRAF3, KLF4, SLC38A2, GADD45A,
ID1, KLF9, HECA, VSIG2, JUNB, DDR2, EPRS1, HOOK1, SPRY2, RHOB, SOCS2, SLC22A5, PTP4A3, DPYSL2, ADD3, RAB30, KIF5C, TGFBR3, DDIT3, SOX4, IL6ST, NR1D2, RGS16, LRRN3, ITM2C,
NR4A1, CXCR4, CCN2, PSMA7, UGCG, FOSB, ID2, KLF6, MAFF, VEGFA, APOLD1, TENT5C, HIF1A, ELMO1, DDX17, MEST, ZFP36, PHLDA1, PFKFB3, PRNP, ADM, ARRDC3, MATN2, PRKACB, CNTN1,
ABCA1, TNFAIP3, MBNL1, AASS, CREBRF, CCNG2, AURKB, SMIM29, G0S2, NR4A3, TIMP1, GNPDA1, IGFBP3, ATP2B1, GATD3, SERTAD4, SESN3, ARID4B, LPAR1, ZBTB16, PBLD, CELSR1, TRIB1, SLC8A1, TP53INP1,
CPE, EGR2, HOMER2, ID3, INPP5F, TCF7L2, MAN1A1, ATP1B1, THBD, NFIB, MYC, SLC38A1, GLUL, DLEC1, CCNG1, DUSP5, SLC19A2, ERRFI1, CLK4, PGF, TSPAN5, P2RY1, CERK, PRUNE2, ZNF302,
NUCB2, TRPS1, ZFAND5, MCL1, PIGA, ANK3, IFRD1, NRIP1, CDH2, NPPC, THBS1, STAG2, PGAP3, POLR2D, PRKCSH, ETS2, CIRBP, PIGU, DMTF1, ACADSB, BAMBI, NBEA, CPA4, HERPUD1, SOX9,
MEF2C, LGALSL, GEM, ACP3, ARMCX3, NEDD9, ENC1, TOP2B, RCAN1, HOOK3, TFRC, PREPL, IGFBP5, CHD6, SLC7A11, SIRT1, NRCAM, FBXO32, ADAMTS1, SLC5A3, PIK3R3, TMEM123, NAMPT, ELL2, INTS6,
EGR3, NDRG1, FN1, IVNS1ABP, FOSL2, CXXC1, MKNK2, SOCS3, HNRNPU, CADM1, ZNF12, RESF1, SLC25A21, EDEM3, ITGA6, PLPP6, BIRC3, CSRNP2, ZNF260, HMGCR, NREP, CD44, PDE5A, CCN1, KDM3A,
KLF15, DNAJB1, GADD45G, LIFR, JARID2, NFE2L2, FOXO1, PTPN13, HMOX1, ZBTB1, HSP90AA1, HSPA5, MCM2, TSPAN12, TMEM106B, NAP1L5, FADS1, DNAJB9, LGALS3, BBX, SATB1, HBEGF, PSAT1, ANXA1, SEMA6D,
ATF7IP, LUC7L3, CDC42EP3, ZFP36L2, SLC12A2, HMGCS1, ZNF146, DNPEP, CEP350, FZD9, SYTL2, APPBP2, ARHGEF3, NEDD4L, PCDHB14, IFIT3, MFSD6, RASSF6, IGF2BP3, KRCC1, SLC7A5, ATRX, CPEB4
